cardiac right ventricle formation (GO:0003219)
Rattus norvegicus, miEAA, GO Annotations indirect mature

microRNAs (2):
rno-miR-34a-5p, rno-miR-34a-3p
